GO term: neuromedin U receptor binding
Species: Macaca mulatta
Database: Gene Ontology annotations
Description: Binding to one or more specific sites on a neuromedin U receptor.
Identifier: GO:0042922
Parent terms: is a neuropeptide receptor binding
Child terms with annotated genes: type 1 neuromedin U receptor binding (1); type 2 neuromedin U receptor binding (1)
Aspect: molecular function
Evidence codes: IBA biological aspect of ancestor; IEA electronic annotation

Genes annotated directly (1):
- NMU (neuromedin U): enables, IBA; IEA
